Transcription factor: Hivep3 (human immunodeficiency virus type I enhancer binding protein 3) (part 3 of 3)
Species: Mus musculus
Database: TFLink, small- and large-scale evidence

Targets, continued:
Rnf44, Slc38a3, Wasf2, Emb, Gpatch1, Arhgap26, Pafah2, Atp8b3, Cfap126, Rab39a, Rabgap1, Myl12b, Krtcap2, Nampt, Rmnd1, Ube2q1, Grb14, Llgl2, Rragb, Rmnd5b, Anpep, Chst11, Dpm2, Cmtr2, Znrd2,
Rasd1, Tdp1, Slc25a42, Ciart, Mcts2, Lmx1a, Kcnn2, Nelfcd, Tex24, Tet3, Wnt9b, Fxyd3, Fbxl6, Ahnak2, Mrpl55, Nrbp2, Chmp4b, Rcor2, Pih1d2, Nyap1, Pik3r1, Tnfsfm13, Kcnn4, Tmem219, Efhc2,
Tgif1, Slc6a12, Krt10, Tead3, Hnrnpul2, Tulp2, Dlg3, Klhl22, Muc1, Dpyd, Col23a1, Dnajb4, Ywhaz, Tmem82, Cmip, Resf1, Gpc2, H2ac7, Vcpip1, Cyb561a3, Tnfaip8l2, Septin7, Htr7, Rdh14, Cenpe,
Cxcr3, Rab37, Hipk1, Clcnka, Fam124a, Ttc4, 1810010H24Rik, Lrrn4cl, Tmx4, Cryzl2, C1qtnf2, Cacna1b, Pdlim1, Cox7c, Usp15, Rcn2, Zfp503, Adamts3, Prdm9, Ttc21a, Csgalnact2, Ngly1, Spry1, Kmt2a, Lrp8,
Ric8a, Dcaf6, Sptlc2, Dync2h1, Rnf166, Clic4, Fam241a, H2bc18, Slc47a2, Pgam1, Tpm3, Fgfr2, Mrpl58, Mgat4b, Mipol1, Zbtb7b, Vps4a, Fbxl22, Zfp988, Crb3, Kitl, Rheb, Carmil1, Gpn3, Nmb,
Ss18l1, Tbl1x, Aldh16a1, Exoc6b, Gpr158, Tomm34, Aldh4a1, Dennd4c, Gm21985, Slc25a11, Crbn, Tmem169, Pgm2, Rft1, Cav1, Ppp1r42, A730061H03Rik, Wnt6, Zc3h7a, Serinc4, Ndufa11, Aste1, Asgr2, Ap1b1, Zbtb45,
Tbc1d12, Cpne8, Rbm26, Slc52a2, Pold2, Fxyd6, Hspd1, Npl, Efcab14, Slc2a13, Mob3c, Senp3, Ark2c, Ppp1r15b, Cartpt, Tubb2a, Noc2l, Atg4b, Stac, Zfp605, Cdh2, 9030612E09Rik, Cbln1, Selenbp1, Znhit1,
Pdhb, Ociad1, Cmklr1, Stim1, Zfp180, Hoxc4, Gins3, Pja1, Gm37240, Mrpl19, Mapk1, Chic2, Swt1, Gphn, Snrnp200, Cul3, Pgbd5, Herc4, Rfx6, Lrrc41, Necap1, Anxa11, Hnrnpdl, Nudc, Pja2,
Abhd14a, Pclo, Slc66a3, Nupr2, Dtnb, Stxbp5, Ube2r2, Eda2r, Zbtb25, Nmbr, Prokr2, Kbtbd6, Amd1, Cdc5l, Prdm11, Hopx, Kdm1b, Coro2b, Cop1, Fam111a, Pygo1, Pcbp4, Dtx1, Smcr8, Wdr81,
Hdac11, Hoxd1, Stat5b, Eif2s3y, Hpdl, Snhg11, Dock9, Aldh1l2, Trip10, Ahi1, Zfp9, Selenow, Aurkb, Il34, Aurkaip1, Upk3a, C2cd2l, Desi1, Ears2, Gm20696, Mpp3, Abhd11, Yipf2, Txlnb, Gldc,
Papolb, Sh3bgrl3, Tmbim1, Myo15b, Psph, Ccz1, Ppil1, Stxbp5l, Hoxb5, Ggnbp1, Xiap, Fbxo7, Pip5k1c, Wdr31, Kifap3, Ggt7, Fam185a, Chadl, Tmem50a, Src, Timm8a2, Tox2, Ttpal, Acp5, Gm1123,
Pdss1, Borcs6, Cyp4x1, Cd82, Prr13, Per3, 2410002F23Rik, Prim2, Dram2, Mpc1, Dgkd, Zfp229, Flt3l, Ivns1abp, Dll4, Hjurp, Ankle1, Zfp459, Gcfc2, Trim23, Dnajb5, Tmod3, Btbd2, Trim37, Tmem59,
Psme4, Zfp385b, Arfrp1, Supt16, Zfp784, Clcn6, Gipc2, Pals2, Vipr2, Ctdspl, Pak4, Anapc2, Ankrd6, Birc6, Pde8b, Gm10762, Tnfaip8l3, Ppcs, Mid1ip1, Fam120a, Ralgds, Golga7b, Bri3, Gm20431, Prkag2,
Prmt2, Slc17a7, Fbxw11, Kyat1, Izumo2, Casp9, Bbs7, Hes6, Mall, Cxxc1, Stt3b, Hspa4l, Tuba4a, Steap4, Rplp1, Gadd45b, Shisa8, Cd164l2, Gsk3a, Ifngr2, Ccdc146, Bpnt2, Dusp14, Kras, Fam76b,
Urgcp, Kctd7, Pigz, Anapc4, Dot1l, Abcc8, Ddrgk1, Cend1, Map7d3, Coq9, Slc19a2, Ggta1, Mkrn2, Gen1, Cfap20dc, Mastl, Pcdhgc4, Khnyn, Ak7, Nr5a2, Slc23a4, Marchf7, Parn, Xpot, H3-3a,
Fam227a, Mthfd2, Pdia6, Cpeb1, Ifrd1, Triobp, Pcm1, Shmt1, Klhl15, Hook2, Myo18a, Tbl2, Prex1, Ssu72, Mapk8ip2, Cyp1b1, Pnpla3, Odf2l, Lamb2, Hsd17b10, Cdh22, Adh5, Bola1, Wnk1, Mapkapk5,
Gigyf1, Jade3, Vamp2, Dnajc7, Ccs, Pigs, Rack1, Ints7, Lhb, Uba3, Slc35a5, Arhgef2, Diaph3, Fbxl2, Ccdc71l, Pradc1, Rtca, Wdr91, Pter, Afg2a, Sult2b1, Tcea1, Dnajb12, Mettl4, Osbpl7,
Wdr35, Tradd, Nmt2, Zfp764l1, Armc10, Slc9d1, Adrb2, Wwp2, Acvr1c, Noct, Rnf135, Crls1, Hccs, Fam174a, Tspan9, Elp1, Syt10, Cibar1, L3mbtl1, Ptpdc1, Nbl1, Lpgat1, Ppia, Npc2, Atp6v1c2,
Cuedc1, Ilf2, Rhebl1, Atp6v0a4, Fv1, Fam107b, Sapcd1, Tmem168, Thap12, Mtbp, Jmjd1c, Map3k11, Dner, Tmem186, Lpin1, Fbxl16, Hycc1, Ano1, Cdkn1a, Nup43, Hmgn1, Gm29609, Etv4, Ccnt2, Dbp,
Tia1, Zfp90, Cbx5, Mlip, Kctd20, Trmt13, Hlf, Clk4, Wdr11, Prkacb, Idi1, Fhad1, Fam78b, Mn1, Vars2, Rassf3, Ccdc158, Slc25a13, Ccdc163, Gnai2, Wwox, Cacfd1, Tfdp2, Alg5, Arl8a,
Fmnl2, Tspan1, Phyhipl, Bicdl1, Syt1, Casp14, Cdc50b, Ccdc93, Tmtc1, Foxa3, Mcm6, Kpna4, Cyb5a, Fubp3, Adar, Robo3, Vat1, Rsl1d1, Cenpb, Phrf1, Fam168a, Ltv1, Cd151, Prune2, Slc5a4a,
Adap1, Kbtbd2, Slc19a1, Stat3, Prrg4, Larp4, Gpr173, Anks1b, Grhpr, Raf1, Selenok, Drg1, Gabarap, Nfix, Stard6, Rabif, Aldh1b1, Dap3, Fbxw4, En2, Lbhd1, Eif4a1, Pycard, Syce2, Spty2d1,
Hnrnpa1, Cks1b, Fgf8, Emc8, Prpsap1, Map3k6, Zfp946, Gabra4, Mxi1, Arfgef1, Tbx15, H2ac22, Epc2, Lzts3, Usp53, Ptprs, Kptn, Gm20503, Phf7, Far2, Arhgef40, Misp, Mbd3, Mef2a, Crtac1,
Cptp, Ift80, Nr4a2, Pusl1, B4galt3, Abi2, Tcp11l1, Myrip, Rtkn2, Cpsf6, Bbof1, Fam149b, Dnm1, Rras2, Syp, Ppip5k1, Dhrs11, Trpv2, Megf9, Amot, Gypc, R3hdm2, Irf2bpl, Gnai1, Ttbk2,
Pstpip2, Pnpla6, Sema6b, Erlin1, Agfg1, D430019H16Rik, P2rx2, Slc25a23, Ucp2, Eif4g2, Prr18, Pxdc1, Pik3ca, Sacs, Nolc1, Vcan, Sdhd, Cox18, Banp, Pde4d, Zhx3, Rbbp6, Stau1, Tomm7, Bbs10,
Tlcd1, Padi4, Rxra, St3gal3, Zfp560, Cry2, Rif1, Rufy3, Ptdss2, E2f7, Tspan13, Arsk, Ino80e, Wdr18, Axin1, Herc2, Dido1, Mxd3, Pou5f1, Bcl7c, Trib3, Zfp414, Tra2a, Ift140, Prr15,
Mfap3, Abhd5, Scrn2, Sh3glb2, Fbxo41, Neu2, Commd2, Psmc4, Rbm33, Ckap5, Dsg1b, H2aj, Pidd1, Traf2, Rsph3a, Rps6ka3, Tox, Cys1, Igfbp6, Srl, Ube2o, Kcmf1, Pafah1b1, Cep57, Mrps12,
Nnt, Fam219a, Mast3, Ydjc, Rps28, Dguok, Plin5, Gm20517, Wdr48, Eea1, Pwwp3b, Cdh4, Myo15a, Zfp7, Mon1a, Jpt1, Snx27, Cftr, Tbkbp1, Sh2b3, Thap7, Lmntd1, Vmp1, Nckap5l, Jmy,
Vcp, C1s1, Adipor1, Sh3tc1, Mon2, Oxnad1, Czib, Pten, Slc31a2, Irak1, Megf6, Kat2b, Cyp4v3, Dact3, Scaf11, Ubr3, Rnf217, Dst, Pitpnm3, Pnldc1, Dhx40, Calcoco2, Sack1g, Manea, Stx11,
Actr10, Rmnd5a, Cdx1, Churc1, Dcaf11, Lrrc10b, Ylpm1, Iqch, Dcps, Nras, Tbk1, Gnl3, Nup205, Dctn2, Ube2n, Prss8, Slc38a10, Ctsl, Decr1, Mettl23, Ssna1, Gtf3c2, Kmt2d, Vmn1r192, Slu7,
Safb, Blm, Ppm1a, Nfe2l3, Sptlc1, Zmat3, Tada1, Slc24a2, Zbtb8os, Psmb3, Zbtb34, Hyou1, Qki, Nudt16l1, Pon3, Gtpbp2, Polr1d, Lemd1, Mapkbp1, Mboat7, Gdpgp1, Atf7ip, Wdr1, Hmox2, F930017D23Rik,
Lhx2, Scube1, Numb, Zeb1, Cisd2, Enkur, Rybp, Fosl1, Gpatch4, Foxred1, Pmp22, Tmppe, Xpnpep1, Lgals7, Ifitm10, Snapc2, Fbxl20, Ern1, Cx3cl1, Spc24, Tcf12, 3110070M22Rik, Sertm1, Scamp3, Nol10,
Rftn2, Pcsk2, Rwdd1, Gba2, Arhgap23, Tubg1, Tmem62, Adora2a, Lancl2, Eml4, Mamdc4, Actr1a, Nrip3, Htra3, Smim24, Cep295, Snf8, Ube2f, Stx12, Lrrc8a, Mael, Rnf32, Plch1, Mybl2, Mllt10,
Insc, Nedd8, Cst3, Rom1, Cyp2j6, Opn3, Agpat5, Soat1, Arhgap21, Cstf2t, Gstp2, Depdc5, Lrp3, Fas, Arl6ip1, Rcan3, Pou4f1, Neil3, Thada, Snx8, Smg6, Tdp2, Fbln5, Sinhcaf, Hgs,
Gpat3, Dpp7, Impa2, Irf2bp2, Dock8, Spred1, Psap, Cyth3, Dhx36, Srrm3, Rnase1, Nefl, Mocs2, Gpc1, Alad, Tspan17, Ccser1, Rpl10, Bin1, Hnrnpa0, Ncbp2as2, Sfxn4, Tmem50b, Ust, Plin3,
Bhlhb9, Shisa7, Nfe2l2, Tigd2, Mtcl3, Tmem140, Ipo11, Scml2, Nradd, Telo2, Pkmyt1, Dpysl5, Slc38a2, Megf8, Ankra2, Polr3g, Hacl2, Cdo1, Catsper2, Pebp1, Pygl, Cds1, Ptov1, Atp5po, Slc25a32,
Mex3c, Tmem51, Got2, Dtd1, Dux, Serpinh1, Cacul1, Arl3, Tmem74b, Axdnd1, Cpne4, Cthrc1, Ccdc28a, Cd276, Polr2l, Klk8, Inafm2, Orc4, Nr1d1, Ldha, Bloc1s6, Lnx2, Kif3a, Armc7, Slco5a1,
Alox12, Rnf157, Snai2, Asap1, Noxo1, Golm1, Galt, Flywch2, Ddx56, Thap2, Plk5, Gmfb, Tgif2, Hs1bp3, Ctnna2, Cdkn2a, Abhd14b, Asap3, Ap2a1, 4933427D14Rik, Pex5l, Apol8, Sp4, Elp5, Celf5,
Pop7, Gng12, Serinc1, Bag6, Plpp5, Ccdc112, Kif18a, Pde7a, Dll1, Timm21, Cbfa2t2, Tab2, Ppp2r2c, Tmem121b, Smim13, Ovol2, Cdc42ep5, Slc35e3, Tmie, Zfp518b, Slc17a5, Ing1, Ints13, Hspa12a, Slc25a30,
Supt6, Kcnh7, Oser1, Cbln3, St6galnac3, Maml1, Pip4k2a, C1qbp, Slc7a4, Spata1, Ptgfrn, Mmp9, Syf2, Skap1, Tgfbi, Stac2, Tbcc, Hspa5, Uba1, Prx, Zfp367, Islr2, Rfc4, Tunar, Emg1,
Zcchc10, Kcnab2, Bmp2, Ankrd9, Psmd1, Cacnb2, Gtf2f2, Lpcat3, Tcaim, Nudt4, Bmpr2, Btc, P2rx4, Trappc8, Med16, Agtr1a, Nat8l, Ly6g6e, Gm10941, Fbxo40, Guk1, Stard8, Vcf1, Polr2a, Mmab,
Ddb1, Xylt1, Setd6, Rps11, Ccdc85c, Slc43a2, Trim13, Cntd1, Gm867, Bptf, Usp45, Elmod3, Nos1ap, Cast, Zcchc3, Slc26a5, Hectd4, Cald1, Mien1, Tpmt, Ranbp1, Map3k7, Stk38l, Nxpe5, Cxxc4,
Gm11116, Snu13, Eefsec, Atp1b2, Fbxo4, Med10, Supt7l, Sdr9c7, 1700001O22Rik, Slc2a6, Chst8, Cul4a, Ubl5, Slc25a43, Cdk8, Ferry3, Cdk2, Parp6, Mrm1, Satb2, Mcoln1, Rhov, Myo1g, Zscan20, Skp2,
Wdr73, Chn1, Mob4, Ccm2, Abr, Plekhh3, Bola3, Ybey, Mios, Rnf169, Slc41a1, Rragd, Nt5dc3, Mier2, Arl4d, Adamts9, Pjvk, Brf1, Tbcd, Gm11168, Osgin2, Bet1l, Gm9949, Cnot7, Sgpp2,
Ccnd3, Ube2g1, Arhgap1, Ctnnbl1, Vim, Stk11ip, Def6, Klhdc10, Nol4l, Cramp1, Poli, Fxyd5, Ppp2r5a, Pcyt2, Shld1, Cnep1r1, Dmrta1, Tbc1d32, Paox, Adgrg1, Yes1, Pacsin1, Arsi, Ddost, Nptx1,
Gm28042, Cryba4, Zfp974, Polr3h, Letm2, Plpp1, Vapb, Gpr37, Dkkl1, Dipk1a, Dok4, Drap1, Tcp1, Tmem223, Cdk5r2, Bcl2l2, Ephx3, Mcm3ap, Lyrm1, Paqr7, Snrpd3, Fgd6, Armh1, Zbtb10, Alkbh5,
Tpd52, Fbrsl1, Smarcc1, Tollip, Nae1, Spidr, Trir, Spsb3, Pafah1b3, Unc45a, Ash1l, Gpr135, Tcf24, Eif3b, Srsf7, Gcdh, Mrpl48, Myzap, Pttg1, Atg12, Tor1a, Utf1, Gm28051, Dohh, Cttnbp2,
Rasgef1c, Ndfip1, Elf1, Slain1, Zfp655, Arl16, Zc3hc1, Trpm3, A130057D12Rik, Mgarp, Sass6, Chmp1a, Nup54, Ctbp1, Fhip1b, Msi2, Tmem126b, Nap1l4, Mtfr2, Skic2, Miga1, Ksr1, Tyw1, Xbp1, Mllt6,
Zfp36, Dhx15, Tmem52, Csk, Glb1l, Fam217b, Sapcd2, Runx1t1, Zfp609, Emc2, Dnajc19, Cntrob, Sbds, L1cam, Ano4, Dctn5, Ednrb, Slc15a4, Zfp362, Gm8439, Gas2, Cyp2j13, U2af2, Tmem98, Grn,
Cgnl1, Thyn1, Wdr7, Gart, Socs6, Cdk11b, Klhl28, Nck2, Hivep2, Thumpd1, Akap5, Dnlz, Rps6ka4, Kif5b, Rrp8, Ttc12, Aftph, Emp1, Mettl24, Ccnt1, Ubxn4, Poldip3, Mapk3, Emc9, Aplp1,
Tubgcp3, Zfp518a, Metrnl, Elac2, B9d1, Mtmr4, Fbxl17, Pars2, Asnsd1, Ech1, Cspg5, Galnt14, Tmem132c, Mettl16, Bfsp1, Shq1, Anxa8, Cox7a2, Pds5b, Slc11a2, Slc35d2, Gga2, Stx18, Crtap, Metap1,
Wwc1, Frmd5, Ripor2, Rad51ap2, Rab11fip1, Pcdh10, Card10, Tcerg1, Map3k5, Tmem14c, Zbtb5, Ranbp3, Dcst1, 2310003L06Rik, Nufip1, Rapgef2, Sulf1, Ugt1a6a, Caskin2, Lrpap1, Nup42, Mnat1, Rsf1, Gpd2, Zfp260,
Cox5b-ps, Mnx1, Rpl18, Pet117, Des, Fam174b, Tex261, Tom1, Hykk, Tm2d1, Parvb, Rassf1, Eif2a, Vps37c, Tmem158, Zfp696, Srd5a1, Phf24, Zfp78, Inca1, Gne, Knop1, D130043K22Rik, Slc38a7, Tnfrsf1b,
Gm28043, Lsm8, Usp12, Ywhab, Ubxn6, Micall2, Dact2, Junb, Ankrd37, Cracr2a, Atic, Psmb5, Maff, Kat14, Ass1, Tmem150a, Pura, Irak4, Nell2, Mzt2, Nsa2, Cog2, Gsta3, Afap1l2, Sppl2a,
Bclaf3, Xrn2, Slc22a5, Lasp1, Scamp2, Padi2, Pyurf, Slc66a1, Mapk12, Zdhhc14, Vdac1, Lhx3, Slc49a3, Lrfn4, Tnnt1, Elmo2, Dnajc25, Btbd7, Camsap2, Tfg, Proser2, Erbb3, Kbtbd3, Rnf149, Dusp19,
Rpusd1, Morn2, Tmem117, Nxph4, Fbxo44, Rere, Gpsm1, Zdhhc8, B3gat3, Lsm2, Pcgf3, Dhrs3, Gm9996, Ell, Nudt7, Zbtb42, Abcc2, Rpl35a, Kazald1, Sugp1, Tmcc1, Lrrc24, Kdm6a, Babam1, Rab28,
Bcl9l, Gfpt1, Akt3, Rwdd2a, Srms, Chd4, Cdc42se2, Mef2d, Nbas, Pot1a, Fhod1, Coil, Asf1a, Xpo1, Lims1, Dcaf15, Taf1b, Snap29, Rps27l, Rela, Phf3, Eogt, Pop1, Hsp90ab1, Abcd1,
Mtmr3, Cdk20, Haus3, Gak, Grhl3, Lin7b, Pmm1, Fam229b, Phip, Atad2, Bcdin3d, Pdgfb, Fbxl13, Nabp2, Chd9, Cox7a1, Kcnk13, Eif5, Itpkc, Stxbp3, Cldn22, Slc7a15, Slc30a4, Tm7sf2, Zc3h14,
Gm9955, Dyrk1b, Dbt, Dhrs13, Tmsb10, Trpc1, Pcdh9, Dennd6b, Rngtt, Ccdc63, Ppp1r3d, Anln, Stard13, Rab35, Tcaf1, Mertk, Mea1, Vangl2, Lig1, Duox2, Gbp5, Trrap, Upf1, Ddx59, As3mt,
Sepsecs, Ralgps2, Adam9, Rnase4, Atp8b5, Nxf1, Rbm4b, Skor1, Cgrrf1, Mrpl17, Etf1, Kcne3, Polr3c, Pprc1, Irs2, Gm9922, Fzd5, Trappc13, Sdhaf2, Kif24, Gpam, Man1b1, Rps25, Ctnna1, Ankrd13d,
Rab3a, Xylb, Med31, Slc25a33, Wdr44, Ca7, Ldlr, Zgpat, Selenov, Igsf10, Xrcc6, Gpaa1, Mgat4e, Stc2, Timm50, Fbxo24, Rffl, Micall1, Zp3, Osbpl8, Gm43552, Mki67, Ccdc88c, Rfx2, Cad,
Melk, Sec61b, Uros, Bmi1, Gde1, Gorasp1, Sntb2, Wipi1, 1810062G17Rik, Edem1, Ripk4, Acad12, Esam, Trim26, Klc4, Ciao3, Orai1, Pced1a, Wwtr1, Tff2, Cobl, Trav13-5, Glt8d1, Arfgef3, Pbx3,
Polr3gl, Mmadhc, Mfng, Tram2, L3hypdh, Map3k14, Col26a1, Krr1, E2f2, Acsf3, Cox5a, Tlcd3a, Srpra, Ino80b, Smchd1, Thbs3, Ccdc74a, Tmem259, Nop2, Snx16, Cacna1h, Krt18, Fhit, Extl3, Papolg,
Ppp4r1, Abca3, Atf3, Cdca4, Cpsf1, Amz2, Smim29, Vps9d1, Gstp1, Nudt19, Tfap2d, Ticam1, Matcap1, Rab4b, Secisbp2l, Spred2, Asl, Trp53bp1, Leprot, Uap1l1, Polr2d, Macroh2a1, Rab20, Aars1, Cibar2,
Fmc1, Kctd3, Cox6b2, Auh, Nuak2, Gclm, Kcnh1, Mtf2, Slc68a1, Rap2a, E2f3, Srsf5, Ttc41, Mettl17, Kif15, Mlxipl, Slc35d1, Fgf9, Cep19, Fndc3a, Fxr2, Copg1, Myh9, Taf4, Slc16a13,
Prxl2a, Rnf141, Cimip3, Gfus, Tagln2, Ece2, Nfatc2, Tpm4, Ndufa1, Smim10l1, Sanbr, Tmem144, Cdc14a, Tulp4, Pard6g, Dpm1, Dagla, Cdc37, Tnfrsf11a, Wdr89, Bik, Tnpo2, Asb1, Ptprm, Dixdc1,
Shroom3, Cul5, Ap1ar, Srr, Nudt2, Sppl3, Pex10, Siral2, Slc39a14, Drc1, Cpt1a, Klrg2, Gga1, Mcrip1, Hmx1, Pdp1, Slc25a29, Hexb, Hormad2, Aig1, Gan, Plppr2, Arl8b, Gemin2, Nup58,
Irf2, Irf3, Zswim9, Meis3, Pdcd2, Parp11, Rpp25, Cks2, Ppp2r5b, Lbx1, Galnt2, Kcnc4, Prok2, Spata13, Trim67, Kcnt2, Gm5617, Cldn34c1, Snrnp25, Mapre1, Recql, Rbx1, Gskip, Tmem68, Trim7,
Gprin3, Vps52, Zbtb43, Chac1, Tmem41b, Agk, Coro2a, Ctc1, Btf3, Esco2, Tmbim4, Prokr1, Gm10778, Hcfc2, Fhl3, Kdm5c, Notch3, Smpd5, Tomm20, Pdha1, Vat1l, Trpm5, Usp34, Gm20521, Atp10d,
Rbm22, Supt4a, Gpbp1l1, Apool, Det1, Jph4, Methig1, Sack1e, Xpnpep3, Ntan1, Fam221a, Sirt4, Ap1s3, Tnks, Tle6, Zfp36l1, Il17d, Ppp2r2d, Jakmip3, Ikbke, Gnb1, Zswim7, Rhog, Lsm11, Trmt1,
Ca3, Mrrf, Gpr20, Ppp1r37, Cdk19, Psmd13, Tent5d, Stk39, Fkbp3, Tst, Fat1, Lpin2, Ncbp3, Slc15a1, Taf9, Usp4, Vav3, Rraga, Upf3a, Mtmr10, Lsm12, Gm42878, Gpa33, Txndc12, Rpl38,
Atf6, Zfat, Tmem198, Prr14, Fyn, Adgrg5, Eprs1, Anapc13, Sptb, Prss44, Rad51ap1, Arl1, Mkln1, Gpt2, Rdh13, Cwh43, Nphp3, Ptpra, Nfatc2ip, Pip5kl1, Lrr1, Serf1, Ncaph2, Adnp2, Tmem8b,
Adam17, Porcn, Mfn2, Nrcam, Ly6h, Mblac2, Tfap2c, Zfp956, Chchd6, Sprtn, Rab11fip5, Rpa3, Dnaja1, Mppe1, Slc30a6, Abhd18, Lyrm9, Dipk1c, Tnfaip8, Zfp280b, Fam110c, Wdr19, Fra10ac1, Ccdc124, Tbrg1,
Abcb1b, Atf7, Cnnm4, Rpl8, Kdm1a, Rdm1, Iffo2, Grm4, Cct3, Rexo4, Vma12, Elf4, Ciao2b, Rassf6, Icam2, Nr4a1, Rsrp1, Nfkbid, Stx2, Ppp2cb, Zdhhc16, Plec, Clstn2, Edc4, Mthfsd,
Ggact, Zbtb18, Pkn3, Pnliprp2, Cdc6, Eipr1, Map1lc3b, Edn1, Cpxm2, Ahdc1, Rhbdl2, Fdx1, Tatdn3, Usp49, Qsox2, Eif5a2, Tmem132d, Ell3, Ro60, Col5a3, Pik3cd, Sgsh, Tomm70a, Ptpn6, Sfxn3,
Pon2, Zbtb35, Oard1, Syt14, Btbd6, Zfp592, Gnb1l, Spns2, Plekhg3, Vkorc1l1, Lemd2, Tfcp2, Cetn4, Ube2s, Mthfd1, Cripto, Rnf114, Bfar, Casc3, Kctd6, Tbr1, Ppl, Arhgap17, Adprh, Sync,
Mtch1, Ssbp3, Eif4e2, Nsmaf, Psmd2, Ippk, Smox, Prelid2, Raver2, Slc25a1, Gins2, Zmynd8, Pgp, Bach2, Kif2a, Ndufaf2, Notch1, Tbc1d9b, Aldh1a2, Bicdl2, Tcf3, Pramel12, Mllt11, 2200002J24Rik, Commd1,
Tkt, Ypel2, Pacsin2, Cnot11, Wbp2nl, Tent4b, Dhrs7, Lgalsl, Psmb9, Dnaaf5, Gatad1, Stk32c, Garin5a, Eno2, Ssmem1, Ap3d1, 2310022A10Rik, Tnpo3, Prps1l3, Gfod1, Ccdc38, Fitm2, Atxn3, Lbh, Kyat3,
Larp4b, Polb, Lonp2, Dazap2, Ubac1, Gfer, Ptp4a2, Aldh6a1, Gm6569, Lmbrd1, Cops4, Srgap2, F2rl1, Fbxo3, Crcp, Ago3, Fam222a, 4930519G04Rik, Sugp2, Ptpn14, Ing4, Rspo1, Prrt4, Grep1, Otud7a,
Calr, Lca5l, Camkk1, Top1mt, Dgka, Tbc1d9, Tsfm, Arhgap35, Pes1, Prkag1, Ppm1e, Tmem125, Prkn, Acvr2b, Pyroxd2, Rpl17, Afdn, Ifngr1, Uqcrh, Tmc8, Ccndbp1, Pxn, Oxct1, Fabp12, Zfp462,
Gm29427, Uck2, Riox2, Gm28036, Sorcs2, Plrg1, Nebl, Zfp536, Phlda1, Rnft1, Ap1g2, Selenoi, Slc10a4, Khdrbs3, Pkp4, Capn1, Bend7, Fam171a2, Slc25a48, Cldn23, Yy1, Jag2, Bbs12, Eef1akmt4, Ripk3,
Gcnt4, Lgr6, Creb3, Arl6ip6, Cenpl, Cbx2, Uba6, Auts2, Prss50, Tesmin, Lrch1, Nacad, Sc5d, Hrk, Tmem86a, Dapk2, Itfg1, Atp13a3, Oxsr1, Mpped1, Acot13, Spata33, Mfap3l, Nol7, Coch,
Krtcap3, Trpm7, Myorg, Pld2, Sft2d1, Gm10549, Fuom, Fam98a, Ercc1, Satb1, Mcoln3, Chst10, Ctnna3, Kcns1, Mymx, Bltp3a, Rnf4, Hpse, Bbs9, Ext1, Plaat5, Atp8a1, Fdxacb1, Fdft1, Tspan4,
Tpgs2, Zc3h8, Galnt12, Fzd2, Ttpa, Fdxr, Cdiptos, Dcbld2, Rai14, Dennd5a, Gm20390, Pfkp, Nsmce4a, Dpf3, Dnai4, Sack1b, Neurog1, Bsn, Lrp10, Cyp2s1, Gm21981, Rpl27a, Onecut2, Tmem141, Trappc10,
Mapre3, Mlec, Racgap1, Mtdh, Unc5a, Tigar, Ccn3, Agpat1, Tbca, D2hgdh, Lurap1, Tub, Utp18, Zc3hav1, Rabl6, Arih1, Hadh, Ect2l, Rnf227, Adam5, Actl6a, Ebf4, Agl, Ndrg3, Pdgfra,
Faxc, Ccng2, Adprm, Jmjd6, Polr3f, Zfp142, Hoxd13, Itpr2, Hid1, Vps8, Dck, Tef, Atg4d, Nt5c, Ablim3, Pacsin3, Amz1, Sult5a1, Cenpt, Snx3, C1d, Stox1, Zfp866, Hyls1, Ptch2,
Apbb2, Evc, Rpain, Ghr, Cyc1, R3hcc1, Nek9, Dock11, Gnl1, Selenon, Ap2a2, Uba5, Hspa2, Golgb1, Btbd8, Fam13c, Dpp8, Cfap45, Klhl20, Spart, Pcolce2, Lrrc42, Pimreg, Cdc16, Pcnp,
Bag4, Zfpl1, Gm15217, Ccdc87, Mal, Nit2, Gle1, Usf1, Zfp28, Zranb2, Cdk16, Nexn, Scaf1, Vps35l, Bcl7b, Dad1, Cdh6, Ndufs7, Sel1l, Trappc5, Snx9, Sumo3, Psmg4, Ampd2, Cisd3,
Afg1l, Tldc2, Lsm14b, Coq6, Abca5, Coxfa4l3, Rps10, Sir2l1, Lig3, Mc5r, Mbnl2, Zdhhc6, Mpp7, Ndufaf1, Ddx27, Ric1, H2ac23, Rps9, Bmpr1b, Glce, Tmem156, Golga2, Plat, Kdg4, E2f5,
Sox17, Zfand1, Spats2l, Mtpn, Myo1d, Lias, Dnm2, D930020B18Rik, Socs3, Macir, Cpm, Ilkap, Pdcd2l, Trim15, Prkar2b, Use1, Spryd7, Adamts14, Zfp951, Syde2, Nars2, Tedc2, Sccpdh, Ireb2, Atg9b,
Ilk, Macf1, Klf13, Rnf31, Heca, Bicd1, Dennd2d, Ammecr1, Fbxo21, Gdf10, Arvcf, Ywhah, Hdac5, Enkd1, Zfp580, Dhx9, Pnpla1, Trim71, Chkb, Tmem80, Mboat1, Arhgef5, Rrp1b, Inip, Mau2,
Cul2, Cfh, Tspan15, Dph1, Rad17, Bltp3b, Lrch4, 4933430I17Rik, Uspl1, Atp5f1b, Rpl23a, B230217C12Rik, Spsb1, Nat8f2, Tln1, Septin9, Anapc7, Fchsd1, Wdr75, Eri1, Dnajc8, Cd47, Hdc, Rin3, Cbfa2t3,
Dclre1b, Cog8, Asxl2, Akp3, Khdc4, Fam20c, Zfp354b, Spink10, Jade1, Saraf, Smim7, Zscan29, Vcpkmt, Dtx4, Dcaf17, Piezo1, Slc35c1, Sox15, Mgst1, Dmac2, Uap1, Dcaf7, Dlg5, Tacc3, Rab40c,
Amer3, Psip1, Il4i1, Mfsd2b, Bms1, Znhit2, Prss27, Serp1, Tmed2, Mphosph9, Eloc, Brd3, Tsen15, Cept1, Xxylt1, Bambi, Itgb1, Zfp39, Mif4gd, Ndufc2, Cacna2d1, Smu1, Vangl1, Mocs1, Tmem216,
Cmas, Golga3, Kcna3, Sec22c, Slc29a1, Ckap4, BC025920, Lrrc36, Egr2, Ddias, St6gal1, Dnase2a, Hs6st1, Pwp2, Hexd, Cdkn2b, Mxd1, Pitpnb, Ints11, St13, Itm2b, Adcy9, Pcnx4, Zfp553, Nfrkb,
Mmp28, Mvb12a, Eif2ak1, Mmp11, Apeh, Epb41, Rnf128, Eddm13, Ndst3, Cyb5d2, Mgme1, Crot, Tmem9b, Mutyh, Arf2, Med14, Pals1, Tm4sf5, Amacr, Ndufb4, Cd24a, Dcun1d4, Klk1, Hcn4, Fgf4,
Peli3, Slc7a10, Gchfr, Ankrd45, Psmb2, Mrps28, Spred3, Mob1a, Ube2w, Tnfrsf19, Hectd3, Tecpr2, Gdpd5, Ssh2, Naprt, Susd6, Eif4g3, S100a4, Fech, A730071L15Rik, Ermp1, Cass4, Ppp4r2, Zfp511, Mtap,
Fam187b, Cdc42, Atg5, Csde1, Crebl2, Ift57, Rab8a, Bbip1, Wdr82, Dcun1d3, Gpr3, Bckdha, Mroh1, Kdm5a, Psmc3ip, Taf11, Tubgcp4, Tmed3, Pcca, Cebpg, Tubgcp2, Nr2f6, Ice1, Limd2, Gnmt,
Garem1, Cln5, Lss, Spop, Ptpa, Setmar, Ube2d1, Tmem53, Phf19, Mpp2, Bmp2k, Cybc1, Ctcf, Zc3h6, Fam91a1, Lypla2, Dnajc5, Zdhhc5, Kdelr1, Dclk3, Tmem171, Slc25a40, Ctf1, Rc3h1, Cebpa,
Sack1d, Erp29, Wee1, Spice1, Magt1, Mrpl49, Maf, Sos1, Slc38a9, Gcnt1, Tmtc4, Epas1, Meaf6, Micu2, Prr36, Nhej1, Oat, Klhl13, Atp5f1e, Mrps26, Aqp3, Ccdc102a, Degs1, Srp9, Sall3,
Rpl37, En1, Zfp30, Commd4, Tas1r1, Bend3, Nudt16, Dnajc4, Zrsr2, Cbx8, Retreg3, Ufl1, Dusp12, Mab21l3, Gem, Ess2, Wrap73, Gm10308, Shisal2a, Angel1, Spon2, Rhoa, Ppfia3, Tmem37, Gtf2f1,
Tal2, Hsf1, Zswim3, Pfn1, Fez1, Ptpn4, Entpd1, Ube2e2, Sertad2, Nphp4, Tfdp1, Lrrc7, Sbk1, Psme3, Ankrd33b, Mix23, Rnf24, Fn3krp, Adcy7, Rps16, Zwint, Nus1, Mrpl44, Hars1, Psen2,
Ip6k1, Hspa8, Aunip, Pcf11, Optn, Pkp2, Slc25a14, Pabpc4l, Utp23, Sumo2, Gpatch8, Prkcz, Themis2, Glt28d2, Icmt, Zfp251, Aldh7a1, Il6, Igsf9, Arrb1, Glmn, Cdyl2, Gstcd, Pgap3, Ano8,
Slc44a3, Hacd4, Mdga1, Hoxc11, Polq, Ccdc167, Ddt, Spmap2l, Cflar, Hrh1, Or11a4, Wipf1, Crabp1, Phax, Btrc, Flvcr1, Ptma, Fbxl18, Map3k3, Srgap1, H2ac6, Haus2, Dop1a, Hoxa5, Ect2,
Mcf2l, Nkx1-2, Hmga1, Mycn, Rps6kb2, Tacc1, Uvrag, Mtfmt, Azin1, Enpp4, Slc9a6, Stk32b, Aplf, Hemk2, Aptx, Leng9, Mtnd2, Crebrf, Rgs11, Ska1, Sec11a, Dsel, Clmn, Sec16a, Hpn,
Sox8, Fam78a, Msl1, Slc16a3, Zmat4, Bacc1, Nopchap1, Adarb1, Ankmy2, Slit3, Prmt7, Nsfl1c, Dhx35, Tbc1d10a, Me1, Klhl29, Srf, Osr2, Cryzl1, Hnrnph1, Cars2, Mmaa, Cavin1, Lypd4, Mcee,
Ndufa5, Tmem106c, Spdya, Ubfd1, Npr2, Rps6ka5, Dmac1, Miip, Gtf2ird1, Il15ra, Akip1, Uggt2, Hdac6, Mak, Dyrk2, Trim34a, Reep6, Atxn7l1, Fbn2, Ank3, Alg8, Map2, Lipe, Mphosph8, Fen1,
Coro6, Sgsm3, Amigo3, Phactr3, Bet1, Dync1i2, Snx14, Grin2a, Hist1h2ap, Anxa1, Ttyh3, Ngrn, Fam234a, Lsm5, Tmem119, Sbk2, Mrpl40, Hdhd2, Wdr5b, Slc9a1, Prss42, Rnmt, Zfp438, Stx7, Mknk2,
Gorasp2, Unc13a, Abhd8, Dennd3, Nfatc3, Rad21, Eif4g1, Fbxl21, Fam219b, Vcl, Rab3gap2, Actg1, Polg2, Naa25, Snap47, Bmper, 4930524J08Rik, Thoc6, Nlgn1, Hsd17b7, Rprd1a, Rwdd3, Efr3b, Tmem44, Slc30a9,
Raet1e, Ramac, Nr2c2, Rem1, Mras, Alpl, Ppp3r1, Kif13a, Ftsj1, Gdap2, Gpn2, Adamtsl4, Fbxl3, Lrwd1, Dyrk3, Tesk2, Ptges2, Zfp985, Snx11, Orai3, Zbtb9, Gemin6, Fam114a1, Atp5pf, Gpr21,
Zfp316, Coa7, Tmed5, Tusc2, H2ac4, Lrrc15, Ift38, Stk38, Egln2, Sgsm1, Smpd4, Hmcn2, Map2k4, Mpnd, Rhpn1, Dip2a, Prune1, Hs3st5, Prelid1, Rps15a, Tmc7, Kcnc1, Mplkip, Ube2i, Tppp,
Rgcc, Csrnp3, Tcf7, Prpf3, Ak8, Glis1, Kif22, Arpc1b, Cdk7, Dynll1, Brca2, Specc1l, Patz1, Cops7b, Large1, Rpp38, Nek7, Nsun6, Trnp1, Ccdc18, Rnf125, Sugt1, Oxr1, Magea13, Ecpas,
Areg, Rbm12, Senp1, Zbtb1, Pkdrej, Pwwp2b, Pou6f1, Gtf3a, Prc1, Aamp, Ero1b, Cystm1, Zdhhc4, Prpf40b, Dennd1c, Map3k20, Zfp281, Fam20a, Lhfpl7, Slc7a2, Acsf2, Nid2, Kif20a, Tmprss5, Ccng1,
Tor3a, Map4k5, Stum, Rab11fip3, Fhl4, Dmrta2, Ddx39b, Fut8, Syn2, Pde11a, Rtn2, Mbd5, Os9, Agap3, Ebi3, Slco3a1, Dnai3, Abi1, Rhbdd2, Pabpc1, Dipk2a, Pole, Anp32a, Ccdc171, Kcns3,
Kcnj12, Fetub, Prps1, Vma22, Tmc6, Slc29a3, Cnksr1, Gmpr, Cdk4, Psmd7, Tdrkh, Map3k4, Cabp1, Galnt10, Ammecr1l, Ets1, Fbxl14, Wdr55, Csnk1d, Bspry, Wdr62, Kctd18, Ddx11, Setd2, Qtman,
Svbp, Atp7b, Spdl1, Ak4, Tmem121, Nagk, Fbn1, Usf3, Zswim6, Usp48, Prpf40a, Myg1, Zhx1, Adamts2, Tsen54, Camk2n2, Hif3a, Grik3, Itga5, Cyth2, Nanog, Rpl7, Rassf10, Eif1ad10, Btbd19,
Mcm8, Lrrc71, Cep57l1, Reck, Rchy1, Isy1, Setd5, Abraxas2, Uhrf1, Hilpda, Sirpa, Polr1b, Clk2, 4930408O17Rik, Macrod2, Lin54, Bnip2, Otud4, G3bp2, Necab3, Lhfpl2, Nt5c3b, Ddr1, Klhl17, Knl1,
Retsat, Txndc9, Tcirg1, Klhl9, Jakmip1, Arhgef4, Ctsz, Rap2c, Fbxo2, Myom3, Ccdc127, Trdmt1, Fancc, Tamm41, Galnt6, Lrrcc1, Kcnd1, Slc25a22, Mink1, Tiprl, Ube2h, Bend4, Rgp1, Papss1, Trpm4,
Lrrc20, Fntb, Adam11, Taco1, Adgrb1, Arhgap29, Timm17a, Myo10, Rabggtb, Cyp46a1, Gm6658, Zfp715, Msh2, Myo5a, Ankrd40, Mtco1, Rgs12, Vdr, Cox6a1, Ipo5, Arap2, Stard3, Inava, Dffb, Pla2g6,
Qrfprl, Pltp, Reln, Sdhaf4, Tesc, Chmp5, Pim3, Senp8, Pou2f2, Nrp2, Snip1, Scin, Wac, Sirt3, Irf5, Eepd1, Helq, Rab22a, Ccdc148, Zbed4, Stk35, Cep350, Bzw1, Slc41a2, Paxbp1,
Usp35, Loxl4, Eci1, Rabep1, Xylt2, Slc25a3, Zbtb46, Apol6, Acaa2, Wdr86, Rnf123, Arhgap31, Plod2, Six2, Itga3, Foxi3, Rcsd1, Ctns, Selenof, Hey2, Zbtb24, Ift88, Qtrt2, Smyd5, Cds2,
2810021J22Rik, Rangrf, Lrif1, Ccdc191, Gas7, Dmrt1, Tmem275, Crnkl1, Tcf7l2, Sema4f, Eif2b2, Arl2, Ss18, Senp6, Hsd17b1, Dhx34, Hexa, Slc35a2, Cmc4, Wtip, Cdca2, Tpm1, Tacr1, Pnpo, Pm20d1,
Dll3, Rbm39, Toe1, Gpr137c, Atp2a2, H2ac8, Rbm6, Wdr54, Ifitm2, Spast, Socs7, Garnl3, Ripk1, Endog, Man2c1, Haus4, Ganab, Ercc3, Tmem263, Septin3, Zfp319, Maea, Adpgk, Pld1, Rfx7,
Snx19, Hsh2d, Paip2b, Dnajc12, Stim2, Nf2, Hmgn2, Ap3b1, Hk2, Eci2, Flnb, Bscl2, Prdx5, Pigk, Mrpl20, Usp20, Tut4, Cd55b, Pi4k2b, Rem2, Camta2, Cldn3, Ebpl, Tmt1a, Spring1,
Qser1, Ripk2, Elovl2, Crat, Inppl1, Mfge8, Artn, Fam131b, Entpd5, Zfp551, Sec24c, Xkr6, Ctnnd2, Etnk2, Zfp687, Crym, Lin9, Arf1, Mybbp1a, Rgs10, Hp1bp3, Igfbp4, R3hcc1l, Dennd11, Med9,
Syncrip, Ints9, D16Ertd472e, Bola2, Carm1, Srsf2, C2cd5, Msl2, Akr7a5, Upp2, Cdadc1, Slc40a1, Depdc1b, Tgfb1i1, Zfp664, Cage1, Atp1b3, Ppp6c, Hspa9, Asxl3, Mrpl51, Socs1, Greb1, Serpini1, Nucb1,
Tbxas1, Prkcg, Cth, Sdc1, Pex5, Ca6, Atxn7l3, Isoc1, Gja4, Cpsf4l, Rp9, Txnrd3, Cpxm1, Zfp397, Rnf220, Rxrb, Zbtb2, Cfap97, Ttc9c, Slc20a2, Ccin, Galns, Dph3, Ogfod2, Slc39a6,
Wdr93, Gtf2a1, Abl2, Fahd2a, Slc7a5, Ube2z, Slc6a4, Hdgfl2, Fbxw2, Hipk3, Ppp1r26, Etnk1, Kif17, Nubp2, Ttc8, Ndufs1, Phc2, Ubr5, Zfp764, Rtn4ip1, Usp19, Gtf2a2, Dnajc10, Clic1, Tlcd2,
Rbm15, Kcnb2, Tmem106a, Ezh1, Scrt1, Mettl27, Slain2, Rps6, Ube3b, Ciao2a, Dap, Hmces, Cops7a, Arcn1, Hdac4, Jhy, Pm20d2, Bicd2, Lrrc8e, Esr2, Gps1, Atp6v1g1, Sav1, Cep250, Gpr180,
Best1, Mttp, Litaf, Tnrc18, Mpped2, Ppargc1b, Dbn1, Tmem201, Pdzd11, Gm10717, Kdm3b, Trip6, Zkscan17, Pole2, Ogg1, Cryl1, Tgm2, Serpine2, Brd7, Sphk2, Ccdc126, Nova2, Poc5, Nelfa, Col18a1,
St14, Slc1a4, Slc37a3, Rcor1, Rev3l, Mis12, Ttll13, Pou3f2, Grk4, Zfp865, Ptger1, Smim14, Nuf2, Timm8a1, Acvr1b, Yeats2, Zfp11, Gm527, Sfmbt1, Fbf1, Comt, Rrm2b, Ugp2, Spcs3, Garre1,
Hoxd10, B4galt7, Rusc2, Yjefn3, Tepsin, Gnaq, Itih5, Tob1, Rps19bp1, Zfp341, Dzank1, Ace, Anxa2, Upp1, Wdsub1, Marf1, Clip1, Krtap22-2, Nkx3-2, Cfap70, Rer1, Ca14, Rab11fip4, Rab3b, Septin11,
Abcc4, Fut1, Ddx23, Tanc2, Ddx17, Bmal1, Dmgdh, Abcc10, Acvrl1, Ube2ql1, Or2i1, Snai3, Srsf10, Gkap1, Lima1, Efcab10, Asph, Paqr4, Mmel1, Emid1, Dusp8, Rgs14, Snx32, Opa3, Ccdc82,
Hps3, Smad7, Rnd3, Brd10, Coa3, Rtn4rl2, Nucks1, Flii, Lrrc8c, Pex13, Tirap, Mims1, Gpd1l, Avl9
